Organism: Homo sapiens
Source: ChEA3 tissue library, breast
Content: genes co-expressed with the factor in samples of this tissue

Co-expressed genes (300):
MCF2L2, IZUMO1, GALR1, PPP5D1P, SCN3B, CA5A, RPLP0P2, RP11-111M22.2, CDH8, RP5-1000K24.2, SAG, MYLK3, CHST6, TOGARAM2, ZKSCAN3, CRYBB2P1, KIR3DX1, PCDHA4, OLA1P3, KCTD19, SLC26A8, SEC14L6, KLRD1, RP11-74M13.4, DRAXIN,
SCLY, CFAP92, CCT6B, RP11-455G16.1, BORCS8, MORN3, DNAL1, AC007040.11, ASPA, ZNF383, RP11-169L17.3, TCAF2, SLC24A4, DNAAF4, ACBD7, SLC7A14, MROH7, AC073065.3, AC156455.2, RP11-44F14.1, MTO1, CYB5R5, ATP10B, FBXO48, DNAI4,
AC008132.13, NPAP1, MAS1, ZNF674, ZNF493, AP4S1, SMIM31, SEPTIN7P2, FAM153B, ASB18, CACNB4, LCTL, OR7E94P, TMEM236, CDH7, RPS6KA5, CHST12, TRMT9B, FGF13, CHRNA7, C4orf36, AL023806.1, NANOG, NOS1, GRAMD4P3,
RNFT2, ALG11, C2orf81, PATE4, DPY19L2P2, OR7D2, SLC6A20, CDKL5, SLFN12L, ZNF225, GSG1, HINFP, AGBL1, PDP2, C4BPB, CFAP221, STK33, HYKK, WDR31, PPIAL4G, ZNF774, C1QTNF9, TMEM192, RP11-307A17.2, XKR4,
RILPL2, NPFFR1, KCNV1, KSR2, HERC2P8, C2orf92, CCDC122, EFCAB11, ZNF670-ZNF695, ZNF891, UQCRHL, LYRM7, EYS, TCF23, ACOT11, RP11-15G8.1, HERC2P5, CASP10, LRRC74B, ABRAXAS1, RP11-209M4.1, LRMDA, GADL1, AC109486.1, ZNF793,
CCDC38, ZNF519, RAD51D, CFAP69, DACT3, LRRC57, C5AR2, AC017081.1, AC017081.3, RP11-10O17.1, RP11-484L7.2, RNF125, TPH2, KLHL33, AICDA, CYB5R4, ZBTB8B, GPR82, GABRB3, PNLIPRP1, MYLK4, ZNF506, SLC25A34, ZNF396, NMNAT1,
KIAA2012, DHODH, ZNF850, RP11-308D16.2, CIBAR1P2, CTD-2311M21.2, GLIPR1L2, RP1-296G17.3, AC008072.1, HTN1, GOLGA6L22, GEMIN6, ZNF713, DNAH9, INO80C, TMC2, SLC4A5, CCDC30, ZNF556, SNX29P2, EFCAB12, IDO2, HHLA1, SHISA9, KIF6,
COL28A1, AL136097.1, POU6F2, AF111168.1, LRRTM4, ZNF445, UNC13C, OR11A1, ZNF419, MTRFR, CTCFL, LINC02898, CCNB3P1, KCNMB1, XKR9, PKD1L2, CRPPA, ZNF19, RP1-274L7.4, HIF3A, CYP3A5, WTIP, CCR4, CCDC125, L2HGDH,
GNRHR2, TTC34, BNIP3P28, PSPN, CMSS1, TEX35, MIR9-1HG, LRRC2, KCNJ6, HSD17B2, TVP23A, HOXB13, UNC80, PCBD2, ZNF844, ZNF554, MPLKIP, REXO1L1P, EPPIN, ATP6AP1L, DCDC1, ASB3, NPAP1P3, AC004813.1, SV2B,
CABP1, SLC44A3-AS1, FEM1A, LYRM4, VENTX, DAPK2, TPTE2P2, FAAP24, KCNJ15, KCNA7, IFT81, ATP1A4, PIGP, IGFL4, RP11-153M7.3, RP11-339B9.1, CAPS2, CSPG4P12, RP11-617J18.1, ARHGAP22, CNR2, PLCXD1, LILRA2, NKAP, SLC27A5,
AC008565.1, CSMD1, MGAT4C, ATXN3, ZNF835, ANKLE1, TMEM231, TCEANC2, ADGRF2P, TMEM130, ZNF568, AL590235.1, ZNF70, MRPS5, ZNF566, ZNF716, SLC14A2, AC016712.1, HHLA2, GSTO2, CCDC180, CATSPER2, KCNE1, ALG14, NPHP1,
TMEM212, DDX25, ZNF440, CT476828.21, CT476828.5, PARP15, PCDHB1, ZNF549, SULT1B1, ZNF765, TVP23C, OPRD1, MTCO1P25, AIRE, WDPCP, RP11-2I17.1, MEIOC, CCDC169, ZNF773, ZNF829, CFAP97D1, CORIN, ZNF585B, PDE12, FAM169BP

Transcription factor: ONECUT3 (one cut homeobox 3)
